# dystonia 37, early-onset with striatal lesions

Organism: Rattus norvegicus
Source: Rat Genome Database disease ontology annotations
Evidence codes: ISO sequence orthology

A dystonia characterized by the onset of progressive dystonia, dysphagia, and choreoathetosis in the first months or years of life that has material basis in homozygous or compound heterozygous mutations in the NUP54 gene on chromosome 4q21.

Genes annotated directly (1):
- Nup54 (nucleoporin 54): ISO from OMIM; ISO from ClinVar PMID:25741868

Identifier: DOID:0060956
Synonyms: DYT37
Parent terms: is a autosomal recessive disease; is a dystonia
